response to superoxide
Gallus gallus, Gene Ontology annotations

Any process that results in a change in state or activity of a cell or an organism (in terms of movement, secretion, enzyme production, gene expression, etc.) as a result of a superoxide stimulus. Superoxide is the anion, oxygen-, formed by addition of one electron to dioxygen (O2) or any compound containing the superoxide anion.

Identifier: GO:0000303
Parent terms: is a response to oxygen radical
Child terms with annotated genes: cellular response to superoxide (13)
Aspect: biological process
Evidence codes: IEA electronic annotation

Genes annotated directly (1):
- SOD2 (superoxide dismutase 2, mitochondrial): involved in, IEA

Further genes annotated to more specific terms (12):
ADPRHL2 APOA4 CCS CYGB GBE MB NOS3 NQO1 PARK7 PRDX1 SOD1 SOD3
